Organism: Danio rerio
Source: Alliance of Genome Resources disease annotations
Evidence codes: IEA electronic annotation

Associated genes (2):
- trhra (thyrotropin-releasing hormone receptor a): implicated via orthology, IEA based on TRHR (Hsa)
- trhrb (thyrotropin-releasing hormone receptor b): implicated via orthology, IEA based on TRHR (Hsa)

Disease: congenital nongoitrous hypothyroidism 7
A congenital hypothyroidism characterized by normal-to-low T4 and normal-to-high thyrotropin levels, with reduced or absent pituitary responsiveness to thyrotropin-releasing hormone that has material basis in homozygous or compound heterozygous mutation in the TRHR gene on chromosome 8q23.1.
Identifier: DOID:0111836
Synonyms: central hypothyroidism due to TRH receptor deficiency; CHNG7; generalized thyrotropin-releasing hormone resistance; resistance to thyrotropin-releasing hormone syndrome; TRH resistance syndrome; TRHR-RELATED CONDITION
Parent terms: is a autosomal recessive disease; is a Congenital Nongoitrous Hypothyroidism
